Organism: Xenopus laevis
Source: Gene Ontology annotations
Aspect: biological process
Evidence codes: ISS sequence or structural similarity

Genes annotated directly (2):
- zfp36l2.S (ZFP36 ring finger protein-like 2 S homeolog): acts upstream of or within, ISS
- zfp36l2.L (ZFP36 ring finger protein-like 2 L homeolog): acts upstream of or within, ISS

GO term: ERK1 and ERK2 cascade
A MAPK cascade containing at least the ERK1 or ERK2 MAP kinases. It starts with the activation of a MAP3K, and the consecutive activation of a MPK2K and of ERK1 or ERK2. The cascade can also contain an additional tier: the upstream MAP4K. The kinases in each tier phosphorylate and activate the kinase in the downstream tier. The ERK1/ERK2 cascade is activated by mitogens, growth factors, G protein-coupled receptors, and results in cellular responses such as cell proliferation, cell differentiation and development.
Identifier: GO:0070371
Synonyms: ERK1 and ERK2 signaling pathway; ERK1 and ERK2 signalling pathway; ERK1/2 cascade; extracellular signal-regulated kinase 1/2 (ERK1/2) cascade; extracellular signal-regulated kinase 1/2 cascade
Parent terms: is a MAPK cascade
